Organism: Mus musculus
Source: Mouse Genome Informatics, Mammalian Phenotype annotations of single-gene genotypes

Genes whose perturbation gives this phenotype (1):
- Prickle1 (prickle planar cell polarity protein 1): Prickle1<tm1Asw>/Prickle1<tm1Asw> PMID:25190059; Prickle1<tm1Asw>/Prickle1<tm1.2Asw> PMID:25190059

Further genes annotated to more specific terms (7):
- Hr (Hr, lysine demethylase and nuclear receptor corepressor)
- cl
- Twist2 (twist basic helix-loop-helix transcription factor 2)
- Edaradd (EDAR associated via death domain)
- Foxc2 (forkhead box C2)
- ap (alopecia periodica)
- Hoxc13 (homeobox C13)

Phenotype: abnormal eyelid cilium morphology
any structural anomaly of the hairs that grow at the edge of the upper or lower eyelid; eyelashes protect the eye from debris and are sensitive to touch, thus providing a warning that an object is near the eye (which is then closed reflexively)
Identifier: MP:0013895
Synonyms: abnormal eyelash morphology; abnormal eyelid cilia morphology; abnormal lash morphology
Parent terms: is a abnormal eyelid morphology
Child terms with annotated genes: loss of eyelid cilia (4); ocular distichiasis (1); abnormal eyelid cilium number (2); short eyelid cilia (1)
